Organism: Caenorhabditis elegans
Source: Alliance of Genome Resources disease annotations
Evidence codes: IEA electronic annotation

Associated genes (1):
- ddb-1 (DNA damage-binding protein 1): implicated via orthology, IEA based on DDB1 (Hsa)

Further genes annotated to more specific terms (56):
Y62E10A.6 polg-1 let-418 gon-4 W04G3.5 prps-1 mef-2 let-711 ddp-1 fkh-7 par-5 glr-1 cca-1 smg-9 sel-10 T02C1.2 snn-1 glr-3 exc-7 eef-1B.2 imb-2 inpp-4B thum-1 fer-1 sel-1
wah-1 chd-3 taf-8 unc-53 F21D5.5 dop-2 vab-23 ZK930.2 tiam-1 dop-3 nlr-1 glr-2 zyg-8 unc-62 cct-3 C06C3.3 egl-19 C27B7.7 gbb-1 arx-6 cyk-1 tin-13 mod-5 gpa-16 gpa-4
orai-1 C09D4.1 ftt-2 set-2 aex-3 stim-1

Disease: communication disorder
A specific developmental disorder that involves specific developmental disorders of speech and language.
Identifier: DOID:2033
Synonyms: Acquired Communication Disorder; acquired communication disorders; Childhood Communication Disorder; childhood communication disorders; Communication Disabilities; Communication Disability
Parent terms: is a specific developmental disorder; is a Neurobehavioral Manifestations; is a Neurodevelopmental Disorders
Child terms with annotated genes: agnosia (15); learning disability (10); speech disorder (15); language disorder (25)
